# thiamine pyrophosphate transmembrane transporter activity (GO:0090422)

Organism: Homo sapiens
Source: miEAA, GO Annotations indirect mature

microRNAs (11):
hsa-let-7b-5p, hsa-miR-1-3p, hsa-miR-155-5p, hsa-miR-5187-5p, hsa-miR-543, hsa-miR-552-3p, hsa-miR-619-5p, hsa-miR-6506-5p, hsa-miR-6728-5p, hsa-miR-6744-5p, hsa-miR-764
